Kinase: BUB1 (BUB1 mitotic checkpoint serine/threonine kinase)
Species: Homo sapiens
Database: KEA3, STRING.bind library
Content: physical partners from STRING

Interacting proteins (213):
SMC4, BIRC8, AP1B1, PPP2R5E, NDC80, CENPS, BUB1B, CCNP, ZWILCH, CDCA8, SMC6, PAFAH1B1, DYNC1I1, PPP1CA, KIFC3, NDE1, CDK3, CDC14A, RCC2, NUP43, DYNLL2, BIRC2, CCNA2, BUB3, RBX1,
PPP2CB, MAPRE3, KIF18A, CENPI, DYNC1LI1, UBE2E3, KIFC2, MAPRE2, CENPF, CCNE2, CCNO, KNTC1, KNL1, ZW10, STAG1, AHCTF1, PPP1CC, AP3B1, NUP107, CDC20, PLK2, STAG2, RNF7, RAD21, SGO1,
NUDC, CDC42, CDC14B, TP53, NSL1, CDK1, CENPA, CENPE, CDCA5, PLK4, KIF2A, CLASP1, CENPP, CCNG1, CCNJL, ANAPC2, MIS18BP1, AARS1, CDK16, CENPL, PPP2R5D, ITGB3BP, PDS5A, CDK15, REC8,
SLC2A13, CDK17, ANAPC1, RANBP2, BIRC6, XPO1, TEN1-CDK3, WDR59, CCNF, PPP2R5A, CENPC, CENPQ, CCNA1, ANAPC4, PPP2R1A, NUP133, KIF17, KIF2B, CDK14, KIF11, ANAPC5, PDS5B, UBE2E2, NCAPD2, PLK3,
CDK2, CLIP1, A1BG-AS1, CKAP5, AURKA, DIAPH3, CCNG2, SMC2, BIRC3, ANAPC7, NEK2, NUP37, DSN1, PPP1CB, SKA3, CLIP4, AURKB, ERCC6L, KIF19, KIF18B, BIRC5, CENPO, NUP160, CFAP161, IFT25,
TTK, NUP98, CENPN, DYNC1LI2, AURKC, AP2B1, DYNLL1, ANAPC15, RPS27, MAD2L1, DCTN1, BIRC7, KIF2C, CCNB2, CCNB1, ANAPC10, KIFC1, NDEL1, WDR38, UBR5, SKA1, CCNI2, INCENP, NUP85, NF1,
MAPRE1, CDC27, CCNI, PPP2R5C, NUF2, DYNC1I2, BOD1, FZR1, PMF1-BGLAP, WAPL, CENPK, CDC23, SEC13, SMC3, CCNE1, PPP2R1B, PPP2CA, STAG3, AARS2, UBE2C, B9D2, TAOK1, KIF6, PIN1, TP73,
MIS12, SMC1A, PLK5, NAIP, CENPM, CCNB3, DYNC1H1, MAD1L1, CENPT, TBC1D31, SMC1B, KIF22, CENPH, RAD21L1, SGO2, AP4B1, SPC24, SKA2, CDK6, ZWINT, SMC5, PLK1, CDK18, SPDL1, CDK4,
XIAP, PPP2R5B, CDC16, RANGAP1, PMF1, CDC20B, ANAPC11, CENPU, RAE1, SPC25, CLASP2, KIF25, KIF24
